# primary ovarian insufficiency 3

Organism: Rattus norvegicus
Source: Rat Genome Database disease ontology annotations
Evidence codes: ISO sequence orthology

A primary ovarian insufficiency characterized by the cessation of ovarian function before the age of 40 years, with amenorrhea, hypoestrogenism, and elevated serum gonadotropin concentrations that has material basis in heterozygous mutation in the FOXL2 gene on chromosome 3q22.

Genes annotated directly (2):
- Ago2 (argonaute RISC catalytic component 2): ISO from ClinVar PMID:25741868
- Foxl2 (forkhead box L2): ISO from CTD; ISO from OMIM; ISO from ClinVar PMID:12161610

Identifier: DOID:0080860
Synonyms: POF3; premature ovarian failure 3
Parent terms: is a autosomal dominant disease; is a primary ovarian insufficiency
